# REACTOME_NON_CANONICAL_INFLAMMASOME_ACTIVATION

Organism: Homo sapiens
Source: MSigDB 2026.2.Hs, Reactome pathways

Non-canonical inflammasome activation

Members (14):
CALM1 CALM2 CALM3 CASP3 CASP4 CASP5 GBP1 GBP2 GBP3 GBP4 GSDMD IL18 IL1B SERPINB1

Exact source: R-HSA-9686114
